Organism: Homo sapiens
Source: INOH, ConsensusPathDB

Genes (34):
- GDF10 (growth differentiation factor 10)
- SMAD9 (SMAD family member 9)
- BMPR2 (bone morphogenetic protein receptor type 2)
- EP300 (EP300 lysine acetyltransferase)
- SMAD2 (SMAD family member 2)
- GDF2 (growth differentiation factor 2)
- GDF11 (growth differentiation factor 11)
- BMPR1A (bone morphogenetic protein receptor type 1A)
- SMARCA4 (SWI/SNF related BAF chromatin remodeling complex subunit ATPase 4)
- SMAD1 (SMAD family member 1)
- BMP3 (bone morphogenetic protein 3)
- BMP8B (bone morphogenetic protein 8b)
- MSTN (myostatin)
- BMP4 (bone morphogenetic protein 4)
- WT1 (WT1 transcription factor)
- GDF9 (growth differentiation factor 9)
- SMAD4 (SMAD family member 4)
- MAML2 (mastermind like transcriptional coactivator 2)
- SMAD3 (SMAD family member 3)
- BMP15 (bone morphogenetic protein 15)
- BMP2 (bone morphogenetic protein 2)
- MAML3 (mastermind like transcriptional coactivator 3)
- BMP6 (bone morphogenetic protein 6)
- BMP7 (bone morphogenetic protein 7)
- BMP5 (bone morphogenetic protein 5)
- GDF3 (growth differentiation factor 3)
- MAML1 (mastermind like transcriptional coactivator 1)
- GDF7 (growth differentiation factor 7)
- GDF6 (growth differentiation factor 6)
- BMPR1B (bone morphogenetic protein receptor type 1B)
- GDF5 (growth differentiation factor 5)
- CREBBP (CREB binding lysine acetyltransferase)
- SMAD5 (SMAD family member 5)
- BMP10 (bone morphogenetic protein 10)

Pathway: BMP signaling Dro
